GO term: chitin synthase activity
Species: Schizosaccharomyces pombe
Database: Gene Ontology annotations
Description: Catalysis of the reaction: UDP-N-acetyl-D-glucosamine + [->4)-N-acetyl-beta-D-glucosaminyl-(1-](n) = UDP + [->4)-N-acetyl-beta-D-glucosaminyl-(1-](n+1).
Identifier: GO:0004100
Parent terms: is a acetylglucosaminyltransferase activity
Aspect: molecular function
Evidence codes: IBA biological aspect of ancestor; IEA electronic annotation; IMP mutant phenotype

Genes annotated directly (1):
- chs1 (chitin synthase I): enables, IMP (part of ascospore wall assembly) PMID:10632879; IEA; IBA

Shown not to apply (1):
- chs2 (chitin synthase-like protein 2): enables, IBA
